# skeletal muscle (part 2 of 4)

Organism: Rattus norvegicus
Source: TISSUES (Jensen lab), experiments channel; confidence from 1 to 5
Aspect: BrendaTissueOBO
Further genes annotated only to more specific terms: 356

A usually voluntary muscle made up of elongated, multinucleated, transversely striated muscle fibers, having principally bony attachments.

Genes annotated directly: confidence 0, MIT, continued:
Twist1, Twist2, Tyms, Uba6, Uba7, Ubap1l, Ubash3b, Ube2c, Ube2q2l, Ube2t, Ubxn10, Ubxn11, Ubxn2b, Ubxn7, Ubxn8, Ucma, Ucn2, Uevld, Uhrf1, Ulk3, Unc13b, Unc13d, Ung, Uqcc1-ps1, Urb1,
Urb2, Ush1g, Usp18, Usp27x, Usp31, Usp35, Usp42, Usp43, Usp46, Usp49, Usp6nl, Ust, Uts2r, Uvssa, Vangl1, Vangl2, Vav1, Vav3, Vegfc, Vegfd, Vgll3, Vipr2, Vit, Vnn1, Vsnl1,
Vtcn1, Vwa5al1, Was, Wasf1, Wasf3, Wdcp, Wdfy4, Wdhd1, Wdr19, Wdr27, Wdr31, Wdr5b, Wdr76, Wdr77, Wdr89, Wdr90, Wdr97, Wfdc2, Wfikkn1, Wfikkn2, Whrn, Wif1, Wipf2, Wnt16, Wnt5b,
Wrn, Wscd1, Wtip, Wwc2, Wwox, Xaf1, Xcl1, Xkr4, Xpnpep2, Ybey, Yeats2, Yod1, Ypel1, Ythdc2, Zbtb12, Zbtb2, Zbtb21, Zbtb24, Zbtb25, Zbtb26, Zbtb3, Zbtb34, Zbtb41, Zbtb46, Zbtb49,
Zbtb7c, Zbtb8a, Zc2hc1a, Zc2hc1c, Zc3h12a, Zc3h12c, Zc3hav1l, Zcchc10, Zcchc12, Zcchc3, Zdbf2, Zdhhc13, Zdhhc14, Zdhhc15, Zdhhc2, Zdhhc21, Zfand4, Zfp112, Zfp113, Zfp128, Zfp13, Zfp136, Zfp169, Zfp174, Zfp182,
Zfp2, Zfp236, Zfp26, Zfp267, Zfp28, Zfp280c, Zfp286a, Zfp287, Zfp296, Zfp316, Zfp322a, Zfp324, Zfp329, Zfp354c, Zfp365, Zfp366, Zfp36l2, Zfp37-ps1, Zfp382, Zfp385b, Zfp385d, Zfp39, Zfp397, Zfp398, Zfp40,
Zfp41, Zfp418, Zfp438, Zfp449, Zfp455, Zfp455l1, Zfp458, Zfp472, Zfp473, Zfp474, Zfp518a, Zfp518b, Zfp51l1, Zfp52, Zfp53, Zfp536, Zfp560, Zfp563, Zfp57, Zfp583, Zfp597, Zfp605l1, Zfp618, Zfp658, Zfp664,
Zfp668, Zfp688, Zfp696, Zfp707, Zfp708, Zfp719, Zfp729, Zfp748, Zfp764, Zfp764l1, Zfp77, Zfp78, Zfp780b, Zfp780b-ps1, Zfp786, Zfp800, Zfp821, Zfp839, Zfp846, Zfp853, Zfp862, Zfp866, Zfp867, Zfp872, Zfp873,
Zfp879, Zfp9, Zfp9-2, Zfp90, Zfp950, Zfp956, Zfp964, Zfpm2, Zfr2, Zfyve28, Zg16, Zgrf1, Zic1, Zkscan7, Zmym6, Zmynd15, Znf354b, Znf431l4, Znf454, Znf780b, Znf846, Znrf4, Zranb3, Zscan2, Zswim3,
Zswim5, Zswim6, Zwilch

Genes annotated directly: confidence 1, MIT (5817):
2510039O18Rikl 2610008E11Rikl 9330159F19Rikl 9530082P21Rikl A0A096MJJ0_RAT A0A096MK99_RAT A0A0G2K5H6_RAT A0A0G2KB28_RAT A0A0H2UHJ3_RAT A0A1W2Q6M9_RAT A3galt2 Aaas Aamdc Aamp Aar2 Aars1 Aars2 Aarsd1 Aasdh Aasdhppt Aatf Abca2 Abca3 Abca7 Abca8a
Abcb10 Abcb4 Abcb7 Abcb8 Abcb9 Abcc4 Abcc5 Abcd2 Abce1 Abcf3 Abcg3l3 Abhd11 Abhd12 Abhd13 Abhd14a Abhd17a Abhd17b Abhd17c Abhd18 Abhd2 Abhd4 Abhd5 Abhd6 Abhd8 Abi1
Abi3bp Ablim2 Ablim3 Abraxas2 Abt1 Abtb1 Abtb2 Acaca Acacb Acad10 Acad11 Acad8 Acad9 Acap2 Acap3 Acbd3 Acbd4 Acbd5 Acbd6 Accs Acd Ace Acin1 Ackr3 Acot11
Acot8 Acot9 Acox2 Acox3 Acp1 Acp2 Acp6 Acrbp Acsf2 Acsf3 Acss1 Acss2 Actl6a Actmap Actn4 Actr1a Actr3 Actr3b Actr5 Actr6 Actr8 Acvr1 Acvr1b Acvrl1 Acyp1
Ada Adam15 Adam19 Adam33 Adam9 Adamts1 Adamts10 Adamts20 Adamtsl4 Adamtsl5 Adck1 Adck2 Adck5 Adcy3 Adcy4 Adcy9 Adgra2 Adgra3 Adgrb2 Adgre5 Adgrf5 Adgrg1 Adgrl4 Adh1c Adhfe1
Adi1 Adipoq Adm Adnp Adora2a Adpgk Adprm Adprs Adss2 Aebp2 Aen Afap1l1 Aff1 Aff4 Afg2a Afg2b Afg3l1 Afg3l2 Aga Agap1 Agap3 Agbl1 Ager Agfg1 Agfg2
Agk Ago2 Agpat2 Agpat3 Agpat4 Agpat5 Agps Agtrap Ahctf1 Ahcyl1 Ahcyl2 Ahdc1 Aif1l Aig1 Aip Ak6 Akap10 Akap13 Akap17a Akap6 Akap7 Akap8l Akap9 Akirin1 Akirin2
Akr1b15 Akr1c19 Akr1c8 Akr1e2 Akt3 Aldh16a1 Aldh9a1 Alg1 Alg11 Alg12 Alg13 Alg14 Alg2 Alg3 Alkbh1 Alkbh4 Alkbh5 Alkbh7 Alox5 Alox5ap Alpk1 Alpk2 Als2 Alyref Ambra1
Amdhd2 Ammecr1l Amn1 Amot Amotl2 Ampd2 Amy1 Amz2 Anapc1 Anapc10 Anapc11 Anapc2 Anapc7 Angel1 Angel2 Angpt1 Angpt2 Angptl1 Angptl2 Angptl4 Angptl7 Ank1 Ank2 Ankh Ankhd1
Ankmy2 Ankrd10 Ankrd11 Ankrd12 Ankrd13a Ankrd13b Ankrd13c Ankrd17 Ankrd28 Ankrd37 Ankrd46 Ankrd49 Ankrd52 Ankrd54 Anks1a Anks3 Ankzf1 Ano10 Ano6 Anp32e Antkmt Antxr1 Antxr2 Anxa7 Aoc3
Aox1 Ap1ar Ap1m1 Ap1s2 Ap2a1 Ap3b1 Ap3d1 Ap3s1 Ap3s2 Ap4b1 Ap4e1 Ap4m1 Ap5b1 Ap5m1 Ap5s1 Apbb3 Apcdd1 Apex2 Aph1b Api5 Apip Apln Aplnr Apod Apol11a
Apol9a Apold1 Apool Appbp2 Appl1 Appl2 Aptx Aqp4 Ar Araf Arap1 Arb2a Arel1 Arfgap3 Arfgef1 Arfgef2 Arfip1 Arfip2 Arglu1 Arhgap10 Arhgap12 Arhgap15 Arhgap17 Arhgap18 Arhgap20
Arhgap21 Arhgap28 Arhgap29 Arhgap31 Arhgap32 Arhgap35 Arhgap44 Arhgap5 Arhgap6 Arhgdib Arhgef1 Arhgef10 Arhgef10l Arhgef11 Arhgef12 Arhgef15 Arhgef18 Arhgef2 Arhgef25 Arhgef3 Arhgef37 Arhgef6 Arid1a Arid1b Arid2
Arid3b Arid4a Arid5a Arih1 Ark2n Arl11 Arl14ep Arl15 Arl16 Arl2bp Arl4d Arl5b Arl6ip1 Arl8a Arln Armc1 Armc10 Armc5 Armc6 Armc8 Armc9 Armcx3 Armh3 Arpc1a Arpc3
Arpc5 Arpin Arpp19 Arrdc2 Arrdc3 Arsa Arsk Arsl Art5 Arv1 Arvcf As3mt Asah2 Asb13 Asb14 Asb15 Asb18 Asb3 Asb4 Asb5 Asb6 Asb7 Ascc2 Ascc3 Asf1a
Asgr2 Ash1l Ash2l Asmtl Aspa Aspscr1 Asrgl1 Atad1 Atad3a Atat1 Atf6 Atf6b Atf7 Atf7ip Atg10 Atg101 Atg12 Atg13 Atg14 Atg2b Atg3 Atg4b Atg4c Atg4d Atg5
Atg7 Atl3 Atmin-ps2 Atox1 Atp11a Atp13a2 Atp1b4 Atp23 Atp6ap2 Atp6v0e1 Atp6v0e2 Atp6v1h Atp8a1 Atp8b2 Atp9b Atpaf1 Atpaf2 Atpsckmt Atraid Atxn1 Atxn10 Atxn1l Atxn2 Atxn2l Atxn7
Atxn7l1 Atxn7l2 Atxn7l3 Aurkc Auts2 Aven Avpi1 Axl Azi2 B3galnt2 B3gat3 B4galt2 B4galt3 B4galt5 B4galt7 B9d2 Babam2 Bace1 Bace2 Bag2 Bag4 Bahd1 Banp Bap1 Bax
Baz1a Baz1b Bbln Bbs1 Bbs2 Bbs4 Bbs7 Bbs9 Bbx Bcam Bcap29 Bcas2 Bcat1 Bccip Bcl10 Bcl2l12 Bcl2l13 Bcl6 Bcl7b Bcl7c Bcl9l Bcor Bcorl1 Bcs1l Bdh2
Bdp1 Bend7 Best3 Bex1 Bfar Bicc1 Bicra Bicral Bin3 Birc2 Birc3 Bivm Bkgd Blcap Bles03 Bloc1s3 Bloc1s5 Bloc1s6 Bltp1 Bltp2 Bltp3a Bltp3b Blvrb Blzf1 Bmi1
Bmp1 Bmp2k Bmp4 Bmper Bmpr2 Bms1 Bod1 Bod1l1 Bola1 Bola2 Bola3 Bop1 Borcs5 Borcs6 Borcs7 Borcs8 Bphl Bptf Brat1 Brd1 Brd10 Brd3 Brd4 Brd7 Brd8
Brd9 Brf1 Brf2 Bri3 Bri3bp Brix1 Brk1 Brme1 Brms1l Brpf1 Brpf3 Brwd1 Bsdc1 Btaf1 Btbd10 Btbd2 Btbd6 Btbd7 Btbd9 Btd Btf3l4 Btnl9 Btrc Bub3 Bud23
Bysl C10h16orf90 C10h17orf58 C10h17orf75 C10h1orf35 C10h5orf15 C11h22orf39 C11h3orf38 C11h3orf70 C12h12orf43 C13h1orf115 C13h1orf21 C13h1orf53 C13h1orf74 C15h14orf119 C15h14orf93 C16h19orf44 C17h6orf62-ps1 C17h7orf25 C18h18orf32 C18h18orf54 C18h5orf63 C19h1orf198 C1d C1galt1
C1galt1c1 C1h11orf24 C1h11orf98 C1h19orf12 C1h19orf47 C1h19orf48 C1h6orf120 C1h9orf40 C1h9orf85 C1qa C1qtnf1 C1qtnf2 C1qtnf3 C1qtnf5 C1qtnf7 C1qtnf9 C2 C2cd2 C2cd2l C2cd5 C2h1orf52 C2h5orf22 C3h9orf78 C4b C4h2orf42
C5h1orf122 C5h1orf174 C5h1orf50 C7h19orf25 C7h8orf76 C7h8orf82 C8g C8h3orf18 C9orf72 Ca11 Cab39l Cabcoco1 Cacfd1 Cactin Cacul1 Cacybp Cad Cadm3 Cald1 Calhm2 Calhm5 Calr3 Camk2n1 Camsap1 Camsap2
Camta2 Cant1 Capn1 Capn10 Capn15 Capn6 Capn7 Caprin1 Caprin2 Card10 Card19 Carhsp1 Carm1 Carns1 Cars1 Casc3 Casd1 Caskin2 Casp4 Casp9 Castor1 Castor2 Cavin2 Cbfa2t3 Cblb
Cblc Cbll1 Cbr2 Cbr4 Cbx1 Cbx3 Cbx5 Cbx6 Cbx7 Cbx8 Cc2d1a Cc2d1b Ccar1 Ccar2 Ccbe1 Ccdc102a Ccdc107 Ccdc117 Ccdc12 Ccdc126 Ccdc127 Ccdc134 Ccdc136 Ccdc137 Ccdc149
Ccdc158 Ccdc167 Ccdc174 Ccdc22 Ccdc25 Ccdc3 Ccdc32 Ccdc43 Ccdc50 Ccdc51 Ccdc57 Ccdc59 Ccdc6 Ccdc66 Ccdc71 Ccdc71l Ccdc77 Ccdc80 Ccdc86 Ccdc9 Ccdc90b Ccdc92 Ccdc93 Ccdc97 Ccdc9b
Cchcr1 Ccl21 Ccl24 Ccl6 Ccn2 Ccn3 Ccna1 Ccng2 Ccnh Ccni Ccnk Ccnq Ccnt2 Ccny Ccnyl1 Ccs Ccser2 Cct8 Ccz1 Cd14 Cd163 Cd276 Cd2ap Cd2bp2 Cd300le
Cd302 Cd320 Cd34 Cd36 Cd4 Cd68 Cdan1 Cdc14a Cdc16 Cdc23 Cdc25a Cdc26 Cdc27 Cdc37l1 Cdc40 Cdc42ep1 Cdc42ep2 Cdc42ep4 Cdc42ep5 Cdc42se2 Cdc50a Cdc73 Cdca4 Cdh15 Cdh5
Cdhr3 Cdk10 Cdk11b Cdk12 Cdk14 Cdk19 Cdk2 Cdk20 Cdk2ap2 Cdk5 Cdk5rap1 Cdk5rap2 Cdk7 Cdk9 Cdkal1 Cdkn1b Cdkn2aip Cdnf Cdon Cdpf1 Cdr2l Cds2 Cdyl Cebpg Cebpz
Cebpzos Cecr2 Cemip2 Cenpc Cenpv Cep120 Cep131 Cep15 Cep170 Cep170b Cep19 Cep192 Cep350 Cep44 Cep57 Cep57l1 Cep63 Cep68 Cep83 Cep85 Cep85l Cep89 Cercam Cerk Cers2
Cert1 Cfap20 Cfap298 Cfap36 Cfap410 Cfap70 Cfap97 Cfb Cfdp1 Cfh Cflar Cggbp1 Chac1 Chac2 Chad Chaf1a Chchd2l2 Chchd4 Chchd5 Chchd7 Chd1 Chd1l Chd3 Chd4 Chd7
Chd8 Chd9 Chek1 Cherp Chfr Chic2 Chlsn Chm Chmp1b2 Chmp2b Chmp5 Chmp6 Chmp7 Chodl Chp2 Chpf Chpf2 Chrd Chrdl2 Chrna1 Chrnb1 Chrnd Chrne Chst12 Chst14
Chtf8 Chtop Chuk Ciao2a Ciao3 Ciapin1 Ciart Cib1 Cidec Cilk1 Cilp Cilp2 Cimap1d Cinp Cirbp Ciroz Cirsr Cisd2 Cish Cited4 Ciz1 Ckap4 Ckap5 Cks1b Clasp1
Clasp2 Clasrp Clcc1 Clcn4 Clcn6 Clcn7 Cldn12 Cldn5 Cldnd1 Clec10a Clec11a Clec14a Clec2l Clic1 Clic2 Clic4 Clint1 Clip4 Clk1 Clk4 Cln3 Cln6 Cln8 Clock Clp1
Clpp Clptm1 Clptm1l Clpx Clstn1 Clybl Cmas Cmc1 Cmip Cmklr1 Cmpk1 Cmpk2 Cmtm3 Cmtm8 Cmtr1 Cmtr2 Cndp2 Cnep1r1 Cnih1 Cnih4 Cnksr1 Cnn2 Cnnm3 Cnot1 Cnot11
Cnot12 Cnot4 Cnot6l Cnot7 Cnot8 Cnot9 Cnpy3 Cnpy4 Cnst Coa4 Coa7 Coasy Cobl Cog1 Cog2 Cog3 Cog4 Cog6 Cog8 Coil Col11a2 Col14a1 Col16a1 Col18a1 Col22a1
Col4a2 Col4a4 Col5a1 Col5a3 Col6a6 Col7a1 Col8a2 Colec12 Colgalt1 Colgalt2 Commd10 Commd2 Commd4 Commd6 Commd7 Commd8 Commd9 Comp Comtd1 Copa Copg1 Copg2 Coprs Cops2 Cops7b
Coq10b Coq4 Coq5 Coq6 Coq7 Coq8b Coro1a Coro1b Coro1c Coro7 Coro7-2 Cotl1 Cox10 Cox11 Cox15 Cox16 Cox18 Cox19 Cox20 Cpap Cpeb2 Cpeb3 Cpeb4 Cped1 Cpne3
Cpox Cpped1 Cpsf1 Cpsf2 Cpsf6 Cpt1c Cpxm2 Crabp1 Cradd Crbn Crcp Creb3 Creb3l1 Creb3l2 Crebbp Crebl2 Crebrf Crebzf Creld1 Creld2 Crhr2 Crim1 Crkl Crlf1 Crlf3
Crls1 Crnkl1 Crocc Crtc1 Crtc3 Cry1 Cry2 Cryz Cryzl1 Cse1l Csf1 Csf1r Csf2ra Csgalnact2 Csk Csnk1e Csnk1g3 Csnk2a2 Cspg4 Cspg4b Cst7 Cstf1 Cstf2 Cstf2t Cstf3
Cstpp1 Ctbp2 Ctc1 Ctcf Ctdsp2 Ctdspl Ctdspl2 Ctf1 Ctif Ctla2a Ctnna1 Ctnna3 Ctnnal1 Ctnnbip1 Ctnnbl1 Ctnnd1 Ctps1 Ctr9 Ctsf Ctsz Cttnbp2nl Ctu1 Cuedc2 Cul1 Cul4a
Cul4b Cul5 Cul9 Cutc Cux1 Cwc22 Cwc25 Cwc27 Cwf19l1 Cxcl12 Cxcl16 Cxcl9 Cxhxorf38 Cxxc1 Cyb561 Cyb561a3 Cyb561d2 Cyb5d1 Cyb5r4 Cybb Cybc1 Cybrd1 Cyfip1 Cygb Cyld
Cyp20a1 Cyp2j4 Cyp2t1 Cyp2u1 Cyp4f18 Cyth1 Cyth3 Cyth4 Cytl1 Cyyr1 Czib D2hgdh D3Z908_RAT D3Z940_RAT D3ZC89_RAT D3ZGY4_RAT D3ZHP8_RAT D3ZHU9_RAT D3ZJD3_RAT D3ZN79_RAT D3ZQ01_RAT D3ZS61_RAT D3ZTT9_RAT D3ZU48_RAT D3ZU53_RAT
D3ZU87_RAT D3ZWF4_RAT D3ZWV2_RAT D3ZX87_RAT D3ZZ95_RAT D4A1Q0_RAT D4A1Z2_RAT D4A269_RAT D4A4D6_RAT D4A4W9_RAT D4A6V3_RAT D4A7B1_RAT D4ACK9_RAT D4ADN7_RAT Daam1 Dact2 Dagla Daglb Dalrd3 Dap Dap3 Dapk1 Dars2 Daxx Dazap1
Dazap2 Dbnl Dbr1 Dbt Dcaf1 Dcaf10 Dcaf12 Dcaf13 Dcaf15 Dcaf4 Dcaf5 Dcbld1 Dchs1 Dck Dclk2 Dclre1a Dcp1a Dcp1b Dcph1 Dcps Dctn3 Dctn4 Dctn5 Dctn6 Dctpp1
Dcun1d1 Dcun1d4 Dcun1d5 Dcxr Dda1 Ddah2 Ddhd1 Ddhd2 Ddi2 Ddo Ddx10 Ddx18 Ddx19a Ddx20 Ddx24 Ddx27 Ddx28 Ddx41 Ddx42 Ddx47 Ddx49 Ddx51 Ddx52 Ddx54 Ddx55
Ddx56 Ddx59 Dedd Dedd2 Def8 Degs1 Dek Dennd10 Dennd1a Dennd1b Dennd2a Dennd2b Dennd2c Dennd4b Dennd4c Dennd5a Dennd5b Dennd6a Dennd6b Denr Depdc5 Depp1 Dera Derl1 Desi1
Desi2 Det1 Dexi Dffa Dgat2 Dgcr8 Dgkd Dguok Dhcr24 Dhdds Dhdh Dhodh Dhps Dhrs1 Dhrs11 Dhrs13 Dhrs3 Dhrs4 Dhrs7 Dhrsx Dhx15 Dhx16 Dhx29 Dhx30 Dhx32
Dhx34 Dhx35 Dhx37 Dhx38 Dhx40 Dhx8 Diablo Diaph1 Dicer1 Dido1 Dimt1 Dip2a Dip2c Dipk1a Dipk1b Dipk2a Diras3 Dis3 Dis3l Dkk2 Dlk1 Dll4 Dmac1 Dmac2l Dmap1
Dmd Dmrt2 Dmtf1 Dmwd Dmxl1 Dnaaf10 Dnaaf2 Dnaaf5 Dnajb11 Dnajb12 Dnajb4 Dnajc1 Dnajc10 Dnajc11 Dnajc13 Dnajc14 Dnajc16 Dnajc17 Dnajc18 Dnajc19 Dnajc2 Dnajc24 Dnajc25 Dnajc27 Dnajc28
Dnajc3 Dnajc30 Dnajc4 Dnajc9 Dnal1 Dnal4 Dnase2 Dnmbp Dnmt3a Dnph1 Dnttip1 Dnttip2 Doc2g Dock1 Dock4 Dock6 Dock7 Dohh Dok4 Dok5 Dok7 Dolk Dolpp1 Dop1a Dorip1
Dot1l Dpagt1 Dpcd Dpf2 Dpf3 Dph1 Dph2 Dph3 Dph5 Dph6 Dph7 Dpm1 Dpp7 Dpp8 Dpp9 Dpy19l4 Dpy30 Dpysl3 Dram2 Drap1 Drc9 Drg1 Drosha Dse Dst
Dstn Dstyk Dtna Dtnbp1 Dtwd1 Dtx2 Dtx3 Dtx4 Dtymk Dus2 Dus3l Dusp10 Dusp12 Dusp13b Dusp16 Dusp19 Dusp23 Dusp7 Dusp8 Dvl1 Dvl2 Dvl3 Dxo Dym Dync1li1
Dync2i2 Dync2li1 Dynll1 Dynlt3 Dyrk2 Dysf Dzip1 Dzip1l E2f2 E2f3 E2f4 E4f1 E9PTN6_RAT E9PTV9_RAT Eapp Ebag9 Ebf1 Ebf3 Ebi3 Ebp Ebpl Ecd Echdc1 Echdc2 Echdc3
Ecm1 Ecrg4 Ecscr Edc3 Edc4 Edem2 Edrf1 Eea1 Eef1akmt1 Eef1akmt2 Eef1akmt4 Eef1e1 Eefsec Eeig2 Efcab14 Efemp2 Efhd1 Efhd2 Efl1 Efnb1 Efnb2 Efr3a Efr3b Egfl7 Egflam
Ehbp1 Ehd1 Ehd2 Ehd3 Ehhadh Ehmt1 Ei24 Eid2 Eid2b Eif1a Eif1ad Eif1ax Eif1b Eif2a Eif2ak1 Eif3i Eif4a3 Eif4enif1 Eif4g3 Eif5b-2 Eif6 Eipr1 Elac1 Elac2 Elavl1
Elf1 Elf2 Elk1 Elk3 Elk4 Ell Ell2 Elmo2 Elmod3 Eloa Elobl7 Elof1 Elovl1 Elp1 Elp2 Elp3 Elp4-ps1 Elp5 Elp6 Emc1 Emc10 Emc2 Emc3 Emc4 Emc6
Emc7 Emc9 Emcn Eme2 Emg1 Emilin1 Emilin2 Eml1 Eml2 Eml3 Emp1 Emp2 Emp3 Emsy Enah Enc1 Endod1 Endog Endov Eng Engase Enho Enoph1 Enox2 Enpp1
Enpp4 ENSRNOP00000041638 Entpd4 Entpd5 Entpd6 Entr1 Entrep3 Eny2 Eogt Eola1 Ep300 Ep400 Epb41l2 Epc1 Epc2 Ephb4 Epm2a Epm2aip1 Eps15 Eps15l1 Eps8 Eral1 Erap1 Erbin Erc1
Ercc2 Ercc3 Ercc5 Ercc6 Ercc6l2 Erf Erg Ergic3 Eri1 Eri3 Erich1 Erlin1 Erlin2 Ermard Ermp1 Ern1 Ero1a Erp44 Esam Esco1 Esd Esf1 Espl1 Esr1 Esrrg
Ess2 Esyt2 Etf1 Etfbkmt Etfrf1 Ethe1 Etl4 Etnk1 Ets2 Etv3 Etv4 Etv5 Etv6 Eva1b Evc Evi5l Exd2 Exoc1 Exoc3l1 Exoc3l4 Exoc4 Exoc5 Exoc8 Exosc1 Exosc10
Exosc2 Exosc3 Exosc4 Exosc5 Exosc6 Ext1 Ext2 Extl1 Extl2 Extl3 Eya1 Eya2 Eya3 Eya4 Ezh1 F11r F13a1 F1LNG6_RAT F1LT30_RAT F1LTD4_RAT F1LWK7_RAT F1LZC5_RAT F1M265_RAT F1M405_RAT F1M6G3_RAT
F1M711_RAT F1M7L9_RAT F1M937_RAT F3 F8 F8a1 Faap100 Faap20 Fads1 Fads2 Fads3 Fads6 Faf2 Fahd1 Fahd2a Fam107a Fam110b Fam114a1 Fam117a Fam117b Fam120a Fam131c Fam133b Fam13a Fam13b
Fam13c Fam149b1 Fam151b Fam161b Fam168a Fam168b Fam174a Fam174c Fam177a1 Fam185a Fam193a Fam193b Fam204a Fam20b Fam20c Fam219a Fam220a Fam222b Fam229b Fam234b Fam241a Fam43a Fam53a Fam53c Fam76a
Fam78a Fam8a1 Fam91a1 Fam98a Fam98c Fan1 Fancf Fancl Fap Far1 Farp1 Farp2 Fars2 Farsb Fastkd1 Fastkd2 Fastkd3 Fat1 Faxdc2 Fbf1 Fbh1 Fbl Fbln1 Fbln2 Fbln5
Fbln7 Fbn1 Fbrs Fbrsl1 Fbxl15 Fbxl19 Fbxl20 Fbxl4 Fbxl5 Fbxl6 Fbxo11 Fbxo25 Fbxo28 Fbxo3 Fbxo32 Fbxo34 Fbxo4 Fbxo42 Fbxo44 Fbxo7 Fbxo8 Fbxo9 Fbxw11 Fbxw2 Fbxw4
Fbxw7 Fbxw8 Fcer1g Fcf1 Fcho2 Fchsd2 Fcmr Fcna Fech Fem1b Fem1c Fgd5 Fgf1 Fgf13 Fgf18 Fgf7 Fgfr4 Fgfrl1 Fgl2 Fhip1a Fhip1b Fhip2a Fhod3 Fibin Fibp
Fig4 Filip1 Filip1l Fip1l1 Fitm2 Fiz1 Fkbp10 Fkbp14 Fkbp15 Fkbp5 Fkbp7 Fkbp9 Fkbpl Fkrp Fktn Flad1 Flcn Fli1 Flnb Flt1 Flvcr1 Flywch1 Fmnl1 Fmo2 Fmo3
Fn3krp Fnbp1 Fnbp4 Fndc1 Fndc3a Fndc3b Fnip1 Fnip2 Focad Folr2 Foxj2 Foxk1 Foxn2 Foxo1 Foxo3 Foxo6 Foxp1 Foxp3 Foxp4 Fpgs Fpgt Frat2 Frg1 Frmd4b Frmd8
Frrs1 Frs2 Frs3 Fry Fsaf1 Fst Fto Ftsj1 Ftsj3 Fubp1 Fubp3 Fuca2 Fundc1 Fus Fut8 Fxn Fxyd5 Fxyd6 Fxyd7 Fyco1 Fyttd1 Fzd2 Fzd4 Fzd7 Fzd9
Fzr1 G3bp1 G4 G6pc3 Gab1 Gab2 Gabrr2 Gadd45b Galk1 Galk2 Galm Galns Galnt10 Galnt11 Galnt16 Galnt17 Galnt18 Galnt2 Ganab Ganc Gap43 Gapvd1 Garre1 Gars1 Gart
Gas1 Gask1b Gata2 Gatad1 Gatad2a Gatad2b Gatb Gatc Gba1 Gba2 Gbf1 Gbp1 Gbp5 Gca Gcc1 Gcc2 Gcdh Gcn1 Gcsh Gda Gdap2 Gdf1 Gdf11 Gdpd5 Gemin2
Gemin5 Gemin6 Gemin7 Gemin8 Get1 Get4 Gfm2 Gfod1 Gfpt1 Gfpt2 Gfus Gga1 Gga2 Gga3 Ggact Ggct Ggnbp2 Ggps1 Ggta1 Gid4 Gid8 Gigyf1 Gigyf2 Gimap4 Gimap5
Gimap6 Gimap7 Gimap8 Gimap9 Gin1 Git2 Gja4 Gjc1 Gkap1 Gla Glb1 Glb1l2 Glcci1 Glce Gle1 Glipr2 Glis2 Glmp Glrx Glrx2 Glrx5 Glt8d1 Gltp Glyctk Glyr1
Gmcl1 Gmeb1 Gmeb2 Gmfb Gmfg Gmppa Gmppb Gmpr2 Gmps Gna11 Gna13 Gnai3 Gnaq Gnb1l Gng12 Gng5 Gng5-ps3 Gnl1 Gnl2 Gnl3l Gnpda1 Gnpda2 Gnpnat1 Gnptab Golga1
Golga3 Golga5 Golga7 Golim4 Golph3 Golph3l Gon4l Gopc Gorab Gosr2 Gpaa1 Gpalpp1 Gpank1 Gpat3 Gpat4 Gpatch1 Gpatch11 Gpatch2 Gpatch2l Gpatch3 Gpatch4 Gpatch8 Gpbp1 Gpbp1l1 Gpc4
Gpd1l Gphra Gpihbp1 Gpkow Gpm6b Gpn1 Gpn2 Gpn3 Gpnmb Gpr107 Gpr108 Gpr137 Gpr146 Gpr153 Gpr155 Gpr157 Gpr171 Gpr180 Gpr4 Gprasp1 Gprc5b Gprc5c Gps2 Gpsm1 Gpsm3
Gpx7 Gpx8 Gramd1a Gramd2b Gripap1 Grk5 Grpel2 Grwd1 Gsdmd Gskip Gsta6 Gstm4 Gstt1 Gstt3 Gstt4 Gstz1 Gtf2a1 Gtf2b Gtf2e1 Gtf2e2 Gtf2f1 Gtf2h1 Gtf2h2 Gtf2h3 Gtf2h4
Gtf2h5 Gtf2i Gtf3a Gtf3c3 Gtf3c5 Gtf3c6 Gtpbp1 Gtpbp10 Gtpbp2 Gtpbp3 Gtpbp4 Gtpbp8 Gucd1 Guf1 Gulp1 Gusb Gxylt1 Gypc Gzf1 H1f10 H4f3 H6pd Hacd2 Hacl2 Hapstr1
Harbi1 Hars1 Hars2 Hat1 Haus4 Haus8l2 Hbegf Hccs Hcn2 Hdac1 Hdac10 Hdac11 Hdac3 Hdac4 Hdac5 Hdac9 Hddc2 Hddc3 Hdgfl2 Hdhd3 Hdhd5 Hdip1 Heatr3 Heatr5a Heatr6
Hebp1 Hectd1 Hectd3 Hectd4 Heg1 Hemk1 Hemk2 Herc2 Herc3 Herpud2 Hes6 Hexa Hexb Hexd Hexim1 Hexim2 Hey1 Heyl Hgh1 Hibch Hid1 Higd1b Hinfp Hint3 Hip1r
Hipk1 Hipk2 Hirip3 Hist2h4a Hivep1 Hlcs Hlf Hlx Hm13 Hmbox1 Hmg20a Hmg20b Hmgn3 Hmgxb3 Hmgxb4 Hnrnpa0 Hnrnpc Hnrnph2 Hnrnpl Hnrnpll Hnrnpr Hnrnpul1 Hnrnpul2 Hoga1 Hopx
Hoxc10 Hoxc4 Hoxc6 Hoxc9 Hpdl Hpf1 Hpn Hps1 Hps4 Hps6 Hr Hrct1 Hs1bp3 Hs2st1 Hs3st1 Hscb Hsd17b11 Hsdl1 Hsf2 Hsf4 Hspa12b Hspa14 Hspa1l Hspa2 Hspbap1
Hspbp1 Hspg2 Htatip2 Htatsf1 Htra1 Htra2 Htra3 Hus1 Hyal1 Hycc1 Hycc2 Hyi Iars1 Iars2 Iba57 Ibtk Icam2 Ice1 Icmt Icoslg Ids Idua Ier3 Ier5l Iffo1
Ifi27l2a Ifi30 Ifi35 Ifi44 Ifi47 Ifih1 Ifit2 Ifitm1 Ifitm2 Ifnar2 Ifngr2 Ifrd2 Ift140 Ift20 Ift27 Ift38 Ift43 Ift52 Ift54 Ift57 Ift74 Ift81 Iftap Igdcc4 Igfbp4
Igfn1 Igh-6 Ighmbp2 Igsf7 Igsf8 Igtp Ik Ikbip Ikbkb Ikzf5 Il10rb Il11ra1 Il17d Il17rc Il18bp Il20rb Il2rg Il34 Ilf2 Ilf3 Ilk Immp1l Imp4 Impa2 Impact
Impdh1 Inafm1 Ing1 Ing2 Ing3 Ing5 Inhca Inip Inka1 Inka2 Inmt Ino80 Ino80c Inpp4b Inpp5a Inpp5e Inppl1 Insig2 Insr Insyn1 Ints11 Ints12 Ints14 Ints15 Ints3
Ints4 Ints5 Ints6 Ints7 Ints8 Ints9 Ip6k1 Ip6k2 Ip6k3 Ipmk Ipo11 Ipo4 Ipo9 Ipp Ippk Iqcb1 Iqcc Iqce Iqgap1 Iqub Irak1bp1 Irak3 Ireb2 Irf2 Irf2bp1
Irf2bp2 Irf2bpl Irf9 Irgm Irs1 Irx5 Isca2 Isg20l2 Islr Isoc2a Ist1 Isy1 Isyna1 Itfg1 Itfg2 Itga11 Itga4 Itga6 Itgav Itgb4 Itgb6 Itgbl1 Itm2c Itpa Itpk1
Itpkb Itpkc Itprid2 Itsn1 Itsn2 Ivns1abp Iws1 Jade1 Jade2 Jagn1 Jam2 Jam3 Jarid2 Jcad Jdp2 Jkamp Jmjd1c Jmjd4 Jmjd6 Jmjd7 Jmjd8 Josd1 Josd2 Jpt1 Jpt2
Jrk Jund Kank1 Kank3 Kansl1l Kansl3 Kash5 Kat14 Kat2a Kat2b Kat6a Kat6b Kat7 Kat8 Katna1 Katnb1 Kazald1 Kbtbd2 Kbtbd3 Kbtbd4 Kcnb1 Kcnj2 Kcnn1 Kcnn3 Kcnq5
Kctd10 Kctd17 Kctd18 Kctd2 Kctd21 Kctd3 Kctd6 Kctd9 Kdelr2 Kdelr3 Kdm1a Kdm1b Kdm2a Kdm2b Kdm3b Kdm4a Kdm4b Kdm4c Kdm5a Kdm6b Kdm8 Kdsr Keap1 Kera Khdc4
Khnyn Khsrp Kiaa0232 Kiaa1107 Kidins220 Kif13b Kif16b Kif21a Kif2a Kif3a Kif3b Kif5a Kifap3 Kifbp Kin Kirrel1 Kiz Klc2 Klc4 Klf13 Klf15 Klf16 Klf2 Klf3 Klf5
Klhdc1 Klhdc10 Klhdc2 Klhl12 Klhl13 Klhl17 Klhl18 Klhl20 Klhl23 Klhl24 Klhl26 Klhl28 Klhl34 Klhl38 Klhl7 Klhl8 Klhl9 Kmt2e Kmt5a Kmt5b Kmt5c Kpna2 Kpna4 Kpna5 Kpna6
Kptn Krabd3 Krcc1 Krit1 Krr1 Ksr1 Kyat3 L2hgdh L3mbtl2 Lactb Lactb2 Lama2 Lama3 Lama4 Lamb1 Lamc1 Lamtor3 Lamtor5 Lancl1 Lancl2 Lap3 Laptm4b Laptm5 Large1 Larp4b
Larp7 Lars1 Lars2 Las1l Lasp1 Lats1 Lbh Lbx1 Lclat1 Lcmt1 Lcor Lcp1 Ldaf1 Ldah Ldb1 Ldb2 Ldhd Ldlrad4 Ldlrap1 Lemd3 Leng8 Leo1 Leprot Leprotl1 Letm1
Letm2 Letmd1 Lfng Lgals3bp Lgals8 Lgalsl Lgi2 Lgi3 Lgmn Lgr4 Lhfpl6 Lhpp Lias Lifr Lig4 Limch1 Limd1 Lime1 Lims2 Lin37 Lin52 Lin54 Lins1 Lipe Lipt2
Lix1l Llgl1 Llgl2 Lman2l Lmbrd1 Lmf1 Lmf2 Lmnb2 Lmo2 Lmo4 Lmtk2 Lnpk LOC100359916 LOC100365839 LOC100911110 LOC100911841 LOC102555086 LOC102555217 LOC102555635 LOC102556410 LOC108348302 LOC108351137 LOC684762-4 Lonp2 Lonrf2
Loxl2 Lpar6 Lpcat3 Lpgat1 Lpin1 Lpin3 Lrba Lrch3 Lrg1 Lrif1 Lrig1 Lrig2 Lrp1 Lrp10 Lrp11 Lrp4 Lrp5 Lrp6 Lrrc14 Lrrc17 Lrrc2 Lrrc28 Lrrc30 Lrrc32 Lrrc38
Lrrc3b Lrrc40 Lrrc41 Lrrc42 Lrrc45 Lrrc46 Lrrc47 Lrrc49 Lrrc57 Lrrc58 Lrrc75a Lrrc8a Lrrc8d Lrrfip1 Lrrfip2 Lrrk2 Lrrn4cl Lrsam1 Lrwd1 Lsg1 Lsm1 Lsm10 Lsm2 Lsm3 Lsm5
Lsm6 Lsm7 Lsp1 Ltbp3 Ltbp4 Ltbr Ltc4s Ltn1 Lto1 Ltv1 Luc7l1 Luc7l2 Luc7l3 Lurap1l Luzp1 Lvrn Ly6e Lyar Lypla2 Lyplal1 Lyrm1 Lyrm2 Lyrm4 Lyrm7 Lyrm9
Lyset Lysmd1 Lysmd2 Lysmd3 Lyz2 Lzic Lztfl1 Lzts2 M0R660_RAT M0R665_RAT M0R6W5_RAT M0R701_RAT M0R8A4_RAT M0R921_RAT M0R9G9_RAT M0RAR2_RAT M0RDP8_RAT M0RDV6_RAT M0RDZ7_RAT Macf1 Macir Mad1l1 Mad2l1bp Mad2l2 Mafb
Mafg Maged1 Maged2 Mageh1 Magi1 Magix Magoh Magohb Maip1 Mak16 Mall Malsu1 Malt1 Maml1 Mamstr Man1a2 Man1b1 Man2a2 Manbal Manf Map1s Map2k4 Map2k7 Map3k10 Map3k11
Map3k14 Map3k4 Map3k5 Map3k7cl Map4k2 Map4k3 Map4k5 Map7 Mapda Mapk1ip1 Mapk1ip1l Mapk8 Mapk8ip3 Mapkap1 Mapkbp1 Marchf6 Marchf7 Mark2 Mark4 Mars1 Marveld1 Mast3 Mat2b Matn2 Mau2
Mavs Mb21d2 Mbd1 Mbd2 Mbd4 Mbd5 Mbd6 Mbip Mblac1 Mbnl2 Mbtd1 Mbtps1 Mcam Mcat Mccc1 Mccc2 Mcee Mcf2l Mcfd2 Mchr1 Mcm2 Mcm3ap Mcm4 Mcm7 Mcmbp
Mcoln1 Mcrip1 Mcrip2 Mcts1 Mcu Mcur1 Mdc1 Mdga1 Mdk Mdm4 Mdn1 Mdp1 Meaf6 Meak7 Med10 Med11 Med12 Med13 Med14 Med15 Med16 Med17 Med18 Med19 Med20
Med21 Med23 Med24 Med26 Med27 Med28 Med29 Med30 Med31 Med7 Med8 Mef2a Memo1 Men1 Mesd Mest Metap1 Metap2 Mettl1 Mettl14 Mettl16 Mettl17 Mettl18 Mettl21a Mettl21c
Mettl23 Mettl25 Mettl25b Mettl26 Mettl2a Mettl3 Mettl5 Mettl8 Mettl9 Mex3c Mex3d Mfap1a Mfap2 Mfap3 Mfap3l Mfap5 Mff Mfn2 Mfng Mfsd1 Mfsd11 Mfsd4b Mfsd8 Mga Mgat4b
Mgme1 Mia2 Mib1 Mib2 Micall1 Micu1 Micu2 Micu3 Mid1 Mid1ip1 Mideas Midn Mief1 Mien1 Mier1 Mier2 Mier3 Mif4gd Miga2 Mims2 Mindy1 Mindy3 Mink1 Mis12 Miso1
Mitf Mix23 Mkks Mknk1 Mkrn1 Mlh3 Mlip Mllt1 Mllt11 Mlx Mlycd Mmaa Mmab Mmachc Mmd Mmgt1 Mmp14 Mmp15 Mmp23 Mmut Mn1 Mnat1 Mnda Mnt Moap1
Mob1b Mob2 Mob3a Mob4 Mocs1 Mocs3 Mon1a Mon1b Mon2 Morc2 Morc3 Mospd1 Mospd2 Mospd3 Mpdu1 Mphosph10 Mphosph6 Mpnd Mpp3 Mpp7 Mppe1 Mpv17 Mpv17l2 Mpzl1 Mrc1
Mrc2 Mre11 Mreg Mrgprf Mri1 Mrm1 Mrm2 Mrm3 Mroh1 Mrpl1 Mrpl10 Mrpl19 Mrpl2 Mrpl21 Mrpl22 Mrpl32 Mrpl35 Mrpl39 Mrpl4 Mrpl41 Mrpl46 Mrpl47 Mrpl48 Mrpl49 Mrpl51
Mrpl52 Mrpl55 Mrpl9 Mrps10 Mrps12 Mrps16 Mrps17 Mrps18c Mrps2 Mrps22 Mrps23 Mrps25 Mrps26 Mrps27 Mrps30 Mrps33 Mrps34 Mrps35 Mrps5 Mrrf Mrs2 Mrtfa Msantd2 Msantd3 Msantd4
Msantd5 Msh3 Msh6 Msl1 Msl2 Msl3 Msra Msrb2 Mstn Msto1 Mt1a Mta2 Mta3 Mtap Mtcp1 Mterf1 Mterf2 Mterf3 Mterf4 Mtf2 Mtfmt Mtfp1 Mtg1 Mthfs Mthfsd
Mtif2 Mtif3 Mtm1 Mtmr1 Mtmr12 Mtmr14 Mtmr2 Mtmr3 Mtmr4 Mtmr6 Mtmr9 Mtnap1 Mto1 Mtpap Mtpn Mtrex Mtrf1 Mtrr Mtss1 Mtss2 Mturn Mtx1 Mtx2 Mtx3 Mul1
Mus81 Mutyh Mvb12a Mvb12b Mvd Mxd1 Mxd4 Mxra7 Mxra8 Myadml2 Mycbp Myct1 Myd88 Myef2 Myg1 Myh10 Myh14 Myh7b Mylip Mylk Mylk4 Mynn Myo10 Myo1b Myo1c
Myo1d Myo6 Myo9b Myod1 Myof Myom3 Myorg Myot Mypop Myrip Mysm1 Mzt1 Mzt2 N4bp1 N4bp2l2 Naa25 Naa30 Naa35 Naa40 Naa50 Naa60 Naaa Nabp1 Nabp2 Nacc1
Nacc2 Nadk Nadsyn1 Naga Nagk Naglu Nagpa Naif1 Nanp Nans Napepld Napg Naprt Narf Nars1 Nars2 Nasp Nat10 Nat14 Nat9 Nav1 Nav2 Naxd Naxe Nbas
Nbn Nbr1 Ncbp1 Ncbp3 Ncdn Nceh1 Ncf1 Nck1 Nck2 Nckipsd Ncln Ncoa1 Ncoa2 Ncoa3 Ncoa5 Ncoa6 Ncor2 Ncstn Ndc1 Ndel1 Ndfip2 Ndor1 Ndrg1 Ndst1 Ndufa12
Ndufa3-ps3 Ndufaf1 Ndufaf4 Ndufaf5 Ndufaf6 Ndufaf7 Ndufb4l4 Ndufs5-ps2 Ndufv3-ps1 Necap1 Necap2 Nectin2 Nedd1 Nedd4l Neil1 Nek3 Nek4 Nelfa Nelfb Nelfcd Nelfe Nes Neu1 Neu3 Neurl2
Neurl4 Nf2 Nfat5 Nfatc1 Nfatc2 Nfil3 Nfkb2 Nfkbib Nfkbie Nfkbil1 Nfrkb Nfu1 Nfx1 Nfya Ngdn Ngly1 Ngrn Nherf1 Nherf2 Nhlrc1 Nhlrc3 Niban1 Niban2 Nicn1 Nid1
Nid2 Nif3l1 Nifk Ninj1 Nip7 Nipa1 Nipa2 Nisch Nit1 Nit2 Nkain1 Nkiras1 Nle1 Nmd3 Nme3 Nme4 Nme7 Nmi Nmnat1 Nmnat3 Nmral1 Nmt2 Noa1 Nob1 Noc2l
Noc3l Noc4l Noct Nod1 Nol10 Nol12 Nol6 Nol7 Nol9 Nom1 Nono Nop14 Nop16 Nop2 Nop53 Nop56 Nop9 Nopchap1 Nosip Notch2 Notch3 Notch4 Npc1 Npc2 Npdc1
Npff Npl Nploc4 Npm3 Nprl2 Nprl3 Nqo2 Nr1h3 Nr2c1 Nr2c2 Nr2c2ap Nr2f2 Nr3c1 Nr5a1 Nrarp Nrbf2 Nrbp2 Nrde2 Nrf1 Nrip1 Nrp2 Nrros Nrtn Nsd1 Nsd3
Nsg2 Nsmaf Nsmce1 Nsmce2 Nsmce4a Nsmf Nsrp1 Nsun2 Nsun5 Nt5c Nt5c2 Nt5c3a Nt5c3b Nt5dc3 Nt5e Nt5m Ntaq1 Ntf4 Ntmt1 Ntmt2 Ntn1 Ntn4 Ntng2 Ntpcr Ntrk2
Nuak1 Nub1 Nubp1 Nubp2 Nucb2 Nucks1 Nudcd1 Nudt12 Nudt13 Nudt14 Nudt15 Nudt16 Nudt16l1 Nudt18 Nudt2 Nudt21 Nudt22 Nudt5 Nudt7 Nudt9 Nufip1 Nufip2 Numa1 Numb Numbl
Nup107 Nup133 Nup155 Nup188 Nup205 Nup210 Nup214 Nup35 Nup37 Nup42 Nup43 Nup85 Nup93 Nupr2 Nus1 Nvl Nxn Nxpe1 Nxt1 Oaf Oard1 Oaz3 Obsl1 Ocel1 Ocrl
Odf2 Odr4 Ofd1 Oga Ogfod1 Ogfod3 Ogfr Ogfrl1 Olfml2a Olfml2b Olfml3 Opa1 Opa3 Oplah Orai3 Orc2 Orc3 Orc4 Orc5 Os9 Osbp Osbpl11 Osbpl5 Osbpl6 Osbpl7
Osbpl9 Oscp1 Oser1 Osgep Osgepl1 Osgin1 Osgin2 Osr1 Ostc Ostf1 Ostm1 Ostn Otub1 Otub2 Otud1 Otud3 Otud4 Otud5 Otud6b Otud7b Otulin Oxld1 Oxsm Oxsr1 P2rx4
P2rx5 P3h3 P3h4 P4ha2 P4htm Pa2g4 Pabir1 Pabpc4-ps1 Pabpn1 Pacs2 Paf1 Pafah2 Pagr1 Paics Paip2b Pak1 Pak1ip1 Pak4 Pald1 Palm Pals1 Pals2 Pan2 Pank1 Pank3
Pank4 Paox Paqr4 Paqr7 Paqr9 Pard3 Pard3b Parg Parl Parn Parp10 Parp12 Parp16 Parp3 Parp6 Parp8 Parp9 Pars2 Parva Patj Patl1 Patz1 Pax7 Paxbp1 Paxip1
Pbdc1 Pbrm1 Pbx1 Pbx2 Pcare Pcbd1 Pcbd2 Pcbp3 Pcdh12 Pcdhgc3 Pced1a Pced1b Pcf11 Pcgf2 Pcgf3 Pcgf5 Pcid2 Pcif1 Pck2 Pcnt Pcnx1 Pcnx3 Pcolce2 Pcyt1a Pdcd11
Pdcd2l Pdcd4 Pdcd6 Pdcd6ip Pdcd7 Pdcl3 Pde4c Pde6d Pde7b Pdf Pdgfb Pdgfc Pdgfrb Pdgfrl Pdha1l1 Pdia5 Pdk1 Pdlim2 Pdlim4 Pdpr Pdrg1 Pds5a Pds5b Pdss1 Pdss2
Pdxdc1 Pdxk Pdzd11 Pdzd2 Pdzd8 Peak1 Pear1 Pef1 Peg3 Peli1 Peli2 Pelp1 Per1 Per3 Pes1 Pex1 Pex10 Pex11b Pex16 Pex26 Pex3 Pex39 Pex7 Pf4 Pfas
Pfdn4 Pgam5 Pgap3 Pgap4 Pgf Pgghg Pgk1l1 Pgls Pgm2 Pgm2l1 Pgm5 Pgpep1 Pgrmc2 Pgs1 Phactr2 Phc1 Phc2 Phc3 Pheta1 Phf13 Phf14 Phf2 Phf20l1 Phf20l1-2 Phf21a
Phf23 Phf3 Phf5a Phf7 Phf8 Phip Phkg2 Phlpp1 Phospho2 Phtf1 Phtf2 Phyhd1 Pi16 Pi4k2a Pias1 Pias4 Pibf1 Pick1 Pid1 Pigc Pigh Pigk Pigo Pigq Pigs
Pigt Pigu Pigv Pigw Pigx Pigy Pih1d1 Pik3ap1 Pik3c2b Pik3c3 Pik3cd Pik3r3 Pik3r4 Pikfyve Pim1 Pinlyp Pinx1 Pip4k2a Pip4k2b Pip4p2 Pip5k1a Pir Pithd1 Pitpnc1 Pitpnm1

Identifier: BTO:0001103
Parent terms: is a muscle; part of vertebrate muscular system; part of skeletal system
Child terms with annotated genes: leg muscle (10482)
